# MPT_INCREASED_INTEGUMENT_SYSTEM_TUMOR_INCIDENCE

Organism: Mus musculus
Source: MSigDB 2026.2.Mm, tumour phenotype ontology

greater than the expected number of tumors originating in the integument system in a given population in a given time period

Members (77):
- Actb (actin, beta)
- Apc (APC, WNT signaling pathway regulator)
- Atp2a2 (ATPase, Ca++ transporting, cardiac muscle, slow twitch 2)
- Atp2c1 (ATPase, Ca++-sequestering)
- Aurkb (aurora kinase B)
- Bap1 (Brca1 associated protein 1)
- Becn1 (beclin 1, autophagy related)
- Brca1 (breast cancer 1, early onset)
- Brca2 (breast cancer 2, early onset)
- Cav1 (caveolin 1, caveolae protein)
- Cd34 (CD34 antigen)
- Cdk11b (cyclin dependent kinase 11B)
- Cdkn1a (cyclin dependent kinase inhibitor 1A)
- Cdkn2a (cyclin dependent kinase inhibitor 2A)
- Cdkn2c (cyclin dependent kinase inhibitor 2C)
- Chuk (conserved helix-loop-helix ubiquitous kinase)
- Cyld (CYLD lysine 63 deubiquitinase)
- Dkc1 (dyskeratosis congenita 1, dyskerin)
- Eaf2 (ELL associated factor 2)
- Egr1 (early growth response 1)
- Ercc2 (excision repair cross-complementing rodent repair deficiency, complementation group 2)
- Errfi1 (ERBB receptor feedback inhibitor 1)
- Etv6 (ets variant 6)
- Fbxo4 (F-box protein 4)
- Frmd3 (FERM domain containing 3)
- Fzr1 (fizzy and cell division cycle 20 related 1)
- Gpx7 (glutathione peroxidase 7)
- Grm1 (glutamate receptor, metabotropic 1)
- Gstp1 (glutathione S-transferase, pi 1)
- Gstp2 (glutathione S-transferase, pi 2)
- Helq (helicase, POLQ-like)
- Hprt1 (hypoxanthine phosphoribosyltransferase 1)
- Hras (Hras proto-oncogene, GTPase)
- Kras (Kras proto-oncogene, GTPase)
- Krt14 (keratin 14)
- Krt9 (keratin 9)
- Lzts1 (leucine zipper, putative tumor suppressor 1)
- Mapkapk5 (MAP kinase-activated protein kinase 5)
- Mcm4 (minichromosome maintenance complex component 4)
- Mdm2 (MDM2 proto-oncogene)
- Men1 (multiple endocrine neoplasia 1)
- Met (met proto-oncogene, receptor tyrosine kinase)
- Mlh1 (mutL homolog 1)
- Msh2 (mutS homolog 2)
- Msh6 (mutS homolog 6)
- Nbn (nibrin)
- Ndrg2 (N-myc downstream regulated gene 2)
- Nf2 (neurofibromin 2)
- Nqo1 (NAD(P)H dehydrogenase, quinone 1)
- Nqo2 (N-ribosyldihydronicotinamide quinone reductase 2)
- Paqr3 (progestin and adipoQ receptor family member III)
- Pinx1 (PIN2/TERF1 interacting, telomerase inhibitor 1)
- Plcd1 (phospholipase C, delta 1)
- Pold1 (polymerase (DNA directed), delta 1, catalytic subunit)
- Polh (polymerase (DNA directed), eta (RAD 30 related))
- Ppard (peroxisome proliferator activator receptor delta)
- Prdx1 (peroxiredoxin 1)
- Prkca (protein kinase C, alpha)
- Prkch (protein kinase C, eta)
- Ptch1 (patched 1)
- Pten (phosphatase and tensin homolog)
- Rint1 (RAD50 interactor 1)
- Rnf8 (ring finger protein 8)
- S100a4 (S100 calcium binding protein A4)
- Sfn (stratifin)
- Sirt2 (sirtuin 2)
- Smarca4 (SWI/SNF related, matrix associated, actin dependent regulator of chromatin, subfamily a, member 4)
- Stat1 (signal transducer and activator of transcription 1)
- Stk3 (serine/threonine kinase 3)
- Tcf7 (transcription factor 7, T cell specific)
- Tnfrsf1a (tumor necrosis factor receptor superfamily, member 1a)
- Tnfrsf1b (tumor necrosis factor receptor superfamily, member 1b)
- Tnk1 (tyrosine kinase, non-receptor, 1)
- Tom1l2 (target of myb1-like 2 (chicken))
- Trim62 (tripartite motif-containing 62)
- Trp53 (transformation related protein 53)
- Xpa (xeroderma pigmentosum, complementation group A)

Exact source: MP:0010293
